# GOBP_NEGATIVE_REGULATION_OF_DENDRITIC_SPINE_MORPHOGENESIS

Organism: Homo sapiens
Source: MSigDB 2026.2.Hs, GO biological process

negative regulation of dendritic spine morphogenesis

Members (5):
DTNBP1, NLGN1, GRM5, NGEF, EFNA1

Exact source: GO:0061002
